Pathway: Striated Muscle Contraction
Species: Rattus norvegicus
Database: PathWhiz, Enrichment Map gene sets
Identifier: PW000564
Note: members projected from human orthologs

Genes (39):
Abcc8, Abcc9, Adrb1, Atp1a1, Atp1a2, Atp1a3, Atp1a4, Atp1b1, Atp1b2, Atp1b3, Atp2a2, Cacna1c, Cacna1g, Cacna1h, Cacna2d2, Cacnb1, Chrm2, Dlg1, Fxyd2, Hcn4, Kcna5, Kcnd3, Kcne1, Kcne2, Kcnh2,
Kcnj11, Kcnj2, Kcnj3, Kcnj4, Kcnj5, Kcnj8, Kcnk1, Kcnq1, Prkaca, Scn5a, Slc8a1, Snta1, Sntb1, Tpm2
